Organism: Homo sapiens
Source: Harmonizome dataset GO Biological Process Annotations 2025
Set type: biological process
Association: gene-biological process associations from curated gene annotations
Measurement: association by literature curation

Genes (129):
AKR1B10, ARFGEF1, ARHGAP21, ARHGEF7, ATL2, ATL3, ATP8B1, ATP8B2, ATP8B3, ATP8B4, BAG5, BET1, BLZF1, CDC42, CDK1, CLASP1, CLASP2, COG1, COG2, COG3, COG4, COG5, COG6, COG7, COG8,
CSNK1A1, CSNK1D, CUL7, DYM, DYNC2H1, FAM174B, FBXW8, FHDC1, GAK, GARIN4, GCC2, GOLGA2, GOLGA6A, GOLGA6B, GOLGA6C, GOLGA6D, GOLGA8A, GOLGA8B, GOLGA8H, GOLGA8J, GOLGA8K, GOLGA8M, GOLGA8N, GOLGA8O, GOLGA8Q,
GOLGA8R, GOLGA8S, GOLGA8T, GOLGB1, GOLPH3, GOLPH3L, GORASP1, GORASP2, HACE1, HUWE1, LMAN1, LRRK2, LYSMD3, MYO18A, NPLOC4, NSFL1C, OBSL1, OPTN, PDCD10, PI4K2A, PI4K2B, PLEKHM2, PLK1, PLK3, PRKD1,
PRMT5, PTGES2, RAB1A, RAB1B, RAB29, RAB2A, RAB2B, RAB30, RAB43, RAB6B, RAB8A, SEC16A, SEC16B, SEC23IP, SLC6A4, SPTBN5, STK25, STX17, STX5, SURF4, SYNE1, TANGO2, TBC1D20, TJAP1, TMED1,
TMED10, TMED2, TMED3, TMED4, TMED5, TMED6, TMED7, TMED9, TRAPPC11, TRAPPC12, TRAPPC8, TRIP11, UBXN2A, UBXN2B, USP6NL, VCPIP1, VMP1, VPS13B, VPS51, VRK1, VTI1A, VTI1B, YIPF4, YIPF5, YIPF7,
YWHAZ, ZFP69B, ZNF501, ZW10

Gene list: Golgi organization
A process that is carried out at the cellular level which results in the assembly, arrangement of constituent parts, or disassembly of the Golgi apparatus. (Gene Ontology, GO_0007030)
Link: http://amigo.geneontology.org/amigo/term/GO:0007030
